GO term: aromatase activity
Species: Macaca mulatta
Database: Gene Ontology annotations
Description: Catalysis of the reaction: 3 O2 + 3 reduced [NADPH--hemoprotein reductase] + testosterone = 17beta-estradiol + formate + 4 H+ + 4 H2O + 3 oxidized [NADPH--hemoprotein reductase]. Also converts androst-4-ene-3,17-dione into estrone.
Identifier: GO:0070330
Parent terms: is a oxidoreductase activity, acting on paired donors, with incorporation or reduction of molecular oxygen, reduced flavin or flavoprotein as one donor, and incorporation of one atom of oxygen
Aspect: molecular function
Evidence codes: IBA biological aspect of ancestor; IEA electronic annotation

Genes annotated directly (1):
- CYP19A1 (cytochrome P450 family 19 subfamily A member 1): enables, IBA; IEA
